normal growth on acetaldehyde
Schizosaccharomyces pombe, PomBase single-locus phenotype annotations

A phenotype in which vegetative cell population growth is normal (i.e. indistinguishable from wild type) in a medium containing v.

Identifier: FYPO:0005776
Synonyms: normal cell population growth in presence of acetaldehyde; normal cell population growth on acetaldehyde; normal vegetative cell population growth on acetaldehyde
Parent terms: is a normal vegetative cell population growth

Genes whose perturbation gives this phenotype (7):
- apn2 (DNA-(apurinic or apyrimidinic site) lyase APN2): apn2delta (deletion, cell growth assay) PMID:32034465
- atd2 (aldehyde dehydrogenase): atd2delta (deletion, cell growth assay) PMID:27687866
- atd3 (betaine-aldehyde dehydrogenase Atd3): atd3delta (deletion, cell growth assay) PMID:27687866
- fmd1 (glutathione-dependent formaldehyde dehydrogenase): fmd1delta (deletion, cell growth assay) PMID:32034465
- fmd2 (glutathione-dependent formaldehyde dehydrogenase): fmd2delta (deletion, cell growth assay) PMID:32034465
- fmd3 (glutathione-dependent formaldehyde dehydrogenase): fmd3delta (deletion, cell growth assay) PMID:32034465
- nth1 (DNA endonuclease III): nth1delta (deletion, cell growth assay) PMID:32034465
